Disease: Xia-Gibbs syndrome
Species: Danio rerio
Database: Alliance of Genome Resources disease annotations
Description: An autosomal dominant intellectual developmental disorder that has material basis in an autosomal dominant mutation of the AHDC1 gene on chromosome 1p36.1-p35.3.
Identifier: DOID:0070055
Synonyms: AHDC1-RELATED CONDITION; AHDC1-RELATED DISORDERS; AHDC1-related intellectual disability-obstructive sleep apnea-mild dysmorphism syndrome; autosomal dominant mental retardation 25; MRD25; XIGIS
Parent terms: is a autosomal dominant intellectual developmental disorder; is a syndrome
Evidence codes: IEA electronic annotation

Associated genes (1):
- ahdc1 (AT-hook DNA binding motif containing 1): implicated via orthology, IEA based on AHDC1 (Hsa), Ahdc1 (Mmu)
